Lesch-Nyhan syndrome
Homo sapiens, GenCC gene-disease validity submissions

Identifier: MONDO:0010298

Genes (1):
- HPRT1 (hypoxanthine phosphoribosyltransferase 1): definitive (x-linked, Ambry Genetics); definitive (x-linked, ClinGen) PMID:2323782 PMID:2928313; strong (x-linked, Labcorp Genetics (formerly Invitae)) PMID:15571220 PMID:17027311; supportive (x-linked, Orphanet); 3 more
